Organism: Homo sapiens
Source: ChEA3 tissue library, hematopoietic
Content: genes co-expressed with the factor in samples of this tissue

Co-expressed genes (300):
FAM221A, PDE1C, DCAF10, BEGAIN, BTN3A2, PIGP, SH2D6, RP11-153I24.5, CHST12, ARHGAP28, FAM228B, RP5-1000K24.2, ZNF554, CDH7, MYH14, CYP3A5, TMPRSS11E, LRMDA, MARVELD2, WTIP, RP11-267C16.2, RP1-130L23.1, RP11-575M4.1, IGDCC4, RP5-892F13.2,
ELL2, SLC38A8, BCL11B, OR52A4P, ST7, SYTL2, GAPDHP48, WBP1LP3, SLC35E3, RP11-1007J8.1, HSD17B2, DIO1, TLCD2, RP11-12A20.7, IGHVII-30-43, STPG1, SLC22A25, CCDC90B, KCNH6, ERBB4, FABP5P12, SPIRE2, RP11-536C10.3, OC90, KCNV1,
ST13P13, VN1R67P, INSL6, CEACAM22P, KREMEN1, ETFBKMT, HYAL4, CFAP54, ADAMTSL3, ZBTB8B, MAGEB10, CNDP1, TLR7, CD3E, NR2E1, TJP1, PACRG, CYB5R2, RP11-301G19.2, SAG, RP11-160H12.3, ICOS, SSTR2, RP11-427E4.1, PLPP2,
ESRRB, DEFB106A, RP11-791G16.2, CLIC4P3, RP11-681L4.2, KLRD1, PKNOX1, SPOCK2, RP11-570L14.1, CMC2, MARVELD3, NAGPA, KIAA1328, ZNF774, ZNF519, AC156455.2, HNF4G, ZNF382, ZC3H12D, KIF6, MRPS17P1, GGT3P, CFAP107, RDH16, RAB11FIP4,
DACT3, RP11-400G3.3, GSDMA, CCL16, ZFR2, DSG3, FRK, SLC46A1, RPAP2, NUBPL, C15orf40, MIPOL1, BICRA, LPAL2, NUMBL, RBM22P2, ABCA9, ZNF429, CAMK4, CACNG8, VGLL3, RP11-177B4.1, MTND2P12, ZNF471, IFT22,
RP11-321E2.9, MORC4, WBP1LP4, HPCAL4, EFCAB3, AKR7L, SLC34A2, SYNPO2L, CACNA1A, APOBEC3D, SLC36A2, CPN2, RP11-75N20.2, RPP40P1, KRTAP10-7, ZSWIM1, WHAMMP2, YME1L1P1, ZNF8, OR5D16, SHISA9, RP11-210H10__A.1, ZNF793, TRIM73, SCD5,
PRKN, KRTAP4-3, MYO10, AMN1, ERBB2, SH2D3A, NTF6A, MTND4LP21, RP6-43L17.2, PLXNA3, CLCN5, PALM2AKAP2, C19orf18, VWA3A, ING5, TRPM1, PPP5D1P, FAM47B, NARS1P2, RP4-560B9.5, SFI1, CDKL5, TSLIG3C, ZNF831, CIROZ,
SCRG1, PTPN14, STARD8, KRT8P1, SAPCD2P2, WNT9B, KIAA2012, RP11-333E13.4, RP11-321E2.7, SYT17, TMEM52B, SBK1, SEMA6B, SLC14A2, ZBTB8A, RP11-606M12.1, KRTAP9-8, MGAT4C, PDE4C, BCL2L15, SLIT3, TNFRSF19, CUBNP1, AACS, NR1I3,
TNFRSF9, MCF2L2, RP3-340B19.2, CEMIP2, CTD-2345H1.1, ADAMTS4, RIMS2, HMGB1P39, PTPN3, FAM153B, GPR85, CA5A, RP11-331G2.6, FGF13, OR10J5, IL7R, TP63, MOBP, ZNF70, PIP5KL1, NOPCHAP1, ARPIN, RP11-10G15.4, RP11-252A24.2, DACT2,
DISP2, NME7, PEX26, WDPCP, HAMP, GHR, CTD-2547L16.3, AC005086.3, DRAXIN, TMEM266, RP11-153M7.3, C6orf132, DAPK2, CDC20B, HELB, ADGRG2, DOCK8-AS1, KCNJ5, COLEC12, PARP15, KMO, FOXK1, ANOS1, GPHB5, TMEM45A,
SPNS1, MTND3P24, GRAMD4P3, KLHL35, NELL2, DNAAF1, RP11-440I14.4, MINAR2, G2E3, USHBP1, GP2, C4orf36, C5AR2, CCR4, SLC30A4, RP11-111H13.1, ETS1, ZNF716, CTD-2651C21.3, SCN3B, TSPAN10, ZKSCAN3, RP11-286N22.8, GSDMB, DYNLRB2,
ADH1B, TRABD2A, AP006285.1, AP006285.2, GREB1, GFOD2, OR10AH1P, ABCC9, HINFP, MRLN, ITK, ZNF843, CHST6, CTB-159G17.3, CTD-2245F17.3, KLHL33, RP11-354K4.1, FBXO48, INKA2, C4BPB, CTD-2186M15.1, MYO15A, ACOXL, BORCS8, MAPK13

Transcription factor: TCF7 (transcription factor 7)
